enriched for cell migration (M122)
Homo sapiens, Blood transcription modules (Li and others, 2014)

Genes (11):
MYLK, IGF1, PODN, NR2F2, NBL1, TGFB2, NRP1, IGFBP5, CCL2, CXCL12, LAMA4
